Organism: Homo sapiens
Source: ChEA3 tissue library, colon
Content: genes co-expressed with the factor in samples of this tissue

Co-expressed genes (300):
STAG1, MAN1A2, REST, UBR1, CEP350, ZNF148, ERCC6L2, ZNF106, FNIP1, MLH3, LNPEP, ATL3, ZNF124, HECTD1, HIPK3, APPL1, CEP192, MKLN1, CRYBG3, ZNF451, NSD1, ZNF236, ARHGAP5, PLLP, PCM1,
CDK13, TRIP11, DPY19L1P2, ZBED6, NBAS, B3GALNT2, MORC3, H1-4, MINDY2, WAPL, ZBTB41, ZNF460, ZYG11B, TASOR, CLASP2, RO60, TMEM64, ZNF644, PCNX1, H1-2, RANBP2, EXOC5, H4C2, ZFYVE9, MAP3K4,
USP47, BBX, SP3, PPP1R12A, RLIM, MBNL1, RIMBP3C, RNF169, BRAF, STRN3, DNAJB14, PPP4R2, NEK4, DYRK1A, VPS41, JMY, RLF, EIF4B, NEMF, KIAA1143, NIN, APLF, ARPP19, PBRM1, SENP6,
MYO9A, TTC3, GTF2I, RP11-632K20.7, TRIM23, DDX6, H2AC12, MIS18BP1, TMEM245, ZBTB44, SCAF8, ZZZ3, PALS2, H3C2, ESYT2, TANC1, BCLAF1, H2BC12, SMARCAD1, TNPO1, WDR36, SPAST, ZNF510, H2BC12L, WDFY3,
KLHL42, RSBN1, FAM13B, SMAD4, RAB3GAP2, KLHL24, ZMYND11, H2BC5, H4C16, FAM185BP, TGFBR1, TRAPPC8, PLCG2, RIF1, MED13, MGA, DNA2, CSNK1A1, ANKIB1, SAMD8, PPP4R3A, MSH3, ERCC6, ZNF800, TXNRD3,
AFF4, MOB1B, CENPC, H2AC7, PHIP, DENND5B, PIK3CA, MIOS, UBE3A, H4C3, LSM11, DICER1, MED23, FAM20B, H2AC11, KCNB2, PDK3, KDM7A, ZNF292, TDRD3, CPSF2, MYCBP2, CEP97, RYK, SAMTOR,
DIS3L, ZNRF3, TULP4, BDP1, RBM27, RAPGEF6, ZNF184, BARD1, NFXL1, ZNF484, RUFY2, KDM5A, OXR1, PDS5A, ASCC3, APC, TRIM33, POLR2M, SYDE2, NAPG, MTR, STOX1, NCKAP1, KLHL11, FANCM,
H2AC20, FBXL4, ATRX, RP11-667F9.1, PUM1, SLMAP, KDM6A, UBE2Q2, RB1CC1, GTF2IP5, BAZ1A, TNKS2, FBXO30, KLK7, H2BC9, AQR, ZNF12, CCSAP, H3C7, ARID2, BMPR1A, H2BC17, FZD7, CDC42BPA, BRD10,
PCF11, GAPVD1, H2BP1, BIRC6, BTBD7, HERC1, OPA1, MAN2A1, ZMYM1, EPC2, CHD8, FYTTD1, ZBTB35, RALGAPA1, DENND4A, WASHC4, RP11-355O1.7, FBXO28, VPS50, USP24, GNAT3, DEK, H2AC13, SLF2, ACTR8,
BTBD1, CAND1, SMARCA5, H2AC17, IFNA1, PDIK1L, UBA6, ALMS1, RBAK, CLPX, AC096949.1, RSF1, ARL5A, TRAPPC11, PRKCI, IGFL2, ZBTB1, H3C10, ATL2, ASH1L, BACH1, SCLT1, DNM1L, USP25, GPER1,
DPYSL2, PTPRG, VMA21, KAT6A, H4C11, SETX, TENT4B, TYW1, ADAM10, MPHOSPH9, TRIP12, OSBPL8, BLTP3B, PPP6R3, ZNF805, LRP8, SOCS5, FEM1B, TPR, VCPIP1, MAP3K2, CEP120, CCSER2, ANKRD13C, NUP133,
FZD3, CLASP1, BAMBI, KLHL23, CDKL4, H3C1, MAP4K3, P2RX6P, ARHGEF12, PRKX, SBNO1, AHNAK2, TOGARAM1, UHMK1, CD36, NUP205, EIF1AX, EIF2AK4, CEP85L, CDK19, DCAF17, RC3H1, RP11-728K20.1, CHD1, VWA8

Transcription factor: ZFX (zinc finger protein X-linked)
